# 20081812-Table2

Organism: Homo sapiens
Source: Enrichr library GeneSigDB
Set type: gene signatures transcribed from tables of published papers
Resource: https://pubmed.ncbi.nlm.nih.gov/22110038/

Genes (32):
CCN5 TRAF6 CCL5 VAV1 THBD PIK3AP1 KLF1 AQP1 MMP3 CCL7 WT1 NFKBIA NFKB2 MGP PSMB8 PTGER2 PLCG1 ZAP70 OMD BTK TNNT1 SLPI DCN SYK RELA
CCL2 COL4A2 VDR GPC1 CLEC11A CRLF1 EREG

Study: PMID:20081812
